Gene list: Brain - Hippocampus Male 40-49
Species: Homo sapiens
Database: Enrichr library GTEx Tissues V8 2023
Set type: genes expressed above or below average in a tissue or tissue sample
Resource: https://gtexportal.org/home/

Up-regulated or higher (100):
- ABHD17B (abhydrolase domain containing 17B, depalmitoylase)
- ADARB2 (adenosine deaminase RNA specific B2 (inactive))
- AMER2 (APC membrane recruitment protein 2)
- ANKS1B (ankyrin repeat and sterile alpha motif domain containing 1B)
- ANO4 (anoctamin 4)
- APC (APC regulator of Wnt signaling pathway)
- ASPA (aspartoacylase)
- B3GAT1 (beta-1,3-glucuronyltransferase 1)
- BHLHE22 (basic helix-loop-helix family member e22)
- C1QL2 (complement C1q like 2)
- CABP7 (calcium binding protein 7)
- CACNG8 (calcium voltage-gated channel auxiliary subunit gamma 8)
- CAMK2A (calcium/calmodulin dependent protein kinase II alpha)
- CCP110 (centriolar coiled-coil protein 110)
- CERCAM (cerebral endothelial cell adhesion molecule)
- CNDP1 (carnosine dipeptidase 1)
- CNIH2 (cornichon family AMPA receptor auxiliary protein 2)
- CNP (2',3'-cyclic nucleotide 3' phosphodiesterase)
- CNTN2 (contactin 2)
- CPLX2 (complexin 2)
- DEAF1 (DEAF1 transcription factor)
- DGKZ (diacylglycerol kinase zeta)
- DLG2 (discs large MAGUK scaffold protein 2)
- DLGAP3 (DLG associated protein 3)
- DOK6 (docking protein 6)
- EPHA5 (EPH receptor A5)
- ERMN (ermin)
- EVI2A (ecotropic viral integration site 2A)
- FEZF2 (FEZ family zinc finger 2)
- FGF1 (fibroblast growth factor 1)
- FGF13 (fibroblast growth factor 13)
- FIBCD1 (fibrinogen C domain containing 1)
- FKBP1B (FKBP prolyl isomerase 1B)
- GPR37 (G protein-coupled receptor 37)
- GPR62 (G protein-coupled receptor 62)
- GPRC5B (G protein-coupled receptor class C group 5 member B)
- GRIA1 (glutamate ionotropic receptor AMPA type subunit 1)
- HHIP (hedgehog interacting protein)
- HIPK2 (homeodomain interacting protein kinase 2)
- HRK (harakiri, BCL2 interacting protein)
- HTR1A (5-hydroxytryptamine receptor 1A)
- IDS (iduronate 2-sulfatase)
- JPH3 (junctophilin 3)
- KCNH3 (potassium voltage-gated channel subfamily H member 3)
- KCNH8 (potassium voltage-gated channel subfamily H member 8)
- KCNK10 (potassium two pore domain channel subfamily K member 10)
- KCNK4 (potassium two pore domain channel subfamily K member 4)
- KCNN1 (potassium calcium-activated channel subfamily N member 1)
- KLHL32 (kelch like family member 32)
- LACC1 (laccase domain multifunctional purine nucleosidase 1)
- LY6H (lymphocyte antigen 6 family member H)
- MAS1 (MAS1 proto-oncogene, G protein-coupled receptor)
- MFRP (membrane frizzled-related protein)
- MKRN3 (makorin ring finger protein 3)
- MOG (myelin oligodendrocyte glycoprotein)
- MTURN (maturin, neural progenitor differentiation regulator homolog)
- MYRF (myelin regulatory factor)
- NCS1 (neuronal calcium sensor 1)
- NEUROD6 (neuronal differentiation 6)
- NEUROG3 (neurogenin 3)
- NKAIN2 (sodium/potassium transporting ATPase interacting 2)
- NPTXR (neuronal pentraxin receptor)
- NSMF (NMDA receptor synaptonuclear signaling and neuronal migration factor)
- OLIG1 (oligodendrocyte transcription factor 1)
- OLIG2 (oligodendrocyte transcription factor 2)
- OMG (oligodendrocyte myelin glycoprotein)
- OPALIN (oligodendrocytic myelin paranodal and inner loop protein)
- P2RX7 (purinergic receptor P2X 7)
- PAIP2B (poly(A) binding protein interacting protein 2B)
- PCDH9 (protocadherin 9)
- PEX5L (peroxisomal biogenesis factor 5 like)
- PHACTR3 (phosphatase and actin regulator 3)
- PIP4K2A (phosphatidylinositol-5-phosphate 4-kinase type 2 alpha)
- PLPPR1 (phospholipid phosphatase related 1)
- PLPPR4 (phospholipid phosphatase related 4)
- PRKCG (protein kinase C gamma)
- PRR18 (proline rich 18)
- PXK (PX domain containing serine/threonine kinase like)
- RAPGEF4 (Rap guanine nucleotide exchange factor 4)
- RTP5 (receptor transporter protein 5 (putative))
- SEZ6L (seizure related 6 homolog like)
- SHANK1 (SH3 and multiple ankyrin repeat domains 1)
- SHTN1 (shootin 1)
- SLAIN1 (SLAIN family member 1)
- SLCO1A2 (solute carrier organic anion transporter family member 1A2)
- SPOCK3 (SPARC (osteonectin), cwcv and kazal like domains proteoglycan 3)
- ST6GALNAC5 (ST6 N-acetylgalactosaminide alpha-2,6-sialyltransferase 5)
- STMN4 (stathmin 4)
- STUM (stum, mechanosensory transduction mediator homolog)
- SYTL5 (synaptotagmin like 5)
- TMEFF1 (transmembrane protein with EGF like and two follistatin like domains 1)
- TMEM144 (transmembrane protein 144)
- TMEM235 (transmembrane protein 235)
- TMEM278 (transmembrane protein 278)
- TMTC4 (transmembrane O-mannosyltransferase targeting cadherins 4)
- TNR (tenascin R)
- TPPP (tubulin polymerization promoting protein)
- TRIM2 (tripartite motif containing 2)
- TTYH2 (tweety family member 2)
- ZNF488 (zinc finger protein 488)
